Organism: Homo sapiens
Source: Gene Ontology annotations
Aspect: molecular function
Evidence codes: IBA biological aspect of ancestor; IDA direct assay; IEA electronic annotation; IMP mutant phenotype

Genes annotated directly (3):
- IREB2 (iron responsive element binding protein 2): enables, IBA
- ACO2 (aconitase 2): enables, IEA; IBA
- ACO1 (aconitase 1): enables, IMP PMID:1281544; IDA PMID:1946430; IDA PMID:8041788; IEA; 1 more

GO term: aconitate hydratase activity
Catalysis of the reaction: citrate = isocitrate. The reaction occurs in two steps: (1) citrate = cis-aconitate + H2O, (2) cis-aconitate + H2O = isocitrate. This reaction is the interconversion of citrate and isocitrate via the labile, enzyme-bound intermediate cis-aconitate. Water is removed from one part of the citrate molecule and added back to a different atom to form isocitrate.
Identifier: GO:0003994
Synonyms: aconitase activity
Parent terms: is a hydro-lyase activity
